Disease: endodermal sinus tumor
Species: Xenopus tropicalis
Database: Alliance of Genome Resources disease annotations
Description: A germ cell cancer that has material basis in cells that line the yolk sac of the embryo.
Identifier: DOID:1911
Synonyms: endodermal sinus tumors; endodermal sinus tumour; hepatoid yolk sac tumour; infantile embryonal carcinoma; yolk sac neoplasm; yolk sac tumor
Parent terms: is a mixed cell type cancer; is a germ cell cancer; is a germ cell and embryonal cancer; is a Mesonephroma
Evidence codes: IEA electronic annotation

Associated genes (5):
- alb (albumin): marker via orthology, IEA based on AFP (Hsa)
- ctnnb1 (catenin beta 1): marker via orthology, IEA based on CTNNB1 (Hsa)
- fgf8 (fibroblast growth factor 8): marker via orthology, IEA based on FGF8 (Hsa)
- sall4 (spalt-like transcription factor 4): marker via orthology, IEA based on SALL4 (Hsa)
- wnt2b (Wnt family member 2B): marker via orthology, IEA based on WNT2B (Hsa)
